Organism: Caenorhabditis elegans
Source: Gene Ontology annotations
Aspect: molecular function
Evidence codes: IBA biological aspect of ancestor

Genes annotated directly (1):
- xpf-1 (DNA repair endonuclease XPF): contributes to, IBA

GO term: 3' overhang single-stranded DNA endonuclease activity
Catalysis of the hydrolysis of ester linkages within 3' overhang single-stranded deoxyribonucleic acid by creating internal breaks.
Identifier: GO:1990599
Synonyms: 3' overhang single-stranded DNA endodeoxyribonuclease activity
Parent terms: is a single-stranded DNA endonuclease activity
